rno-miR-188-3p
Rattus norvegicus, miRDB v6.0

Method: targets predicted by MirTarget, scored from 50 to 100; a score above 80 is most likely real

Predicted targets, score 80 to 90 (39):
- Arpp21 (cAMP regulated phosphoprotein 21)
- Asb5 (ankyrin repeat and SOCS box-containing 5)
- Bnip3l (BCL2 interacting protein 3 like)
- Bpifc (BPI fold containing family C)
- Camkv (CaM kinase-like vesicle-associated)
- Cap1 (cyclase associated actin cytoskeleton regulatory protein 1)
- Corin (corin, serine peptidase)
- Cyc1 (cytochrome c-1)
- Dcaf11 (DDB1 and CUL4 associated factor 11)
- Dlx3 (distal-less homeobox 3)
- F11r (F11 receptor)
- Fmo9 (flavin containing monooxygenase 9)
- Hoxb7 (homeo box B7)
- Inpp5a (inositol polyphosphate-5-phosphatase A)
- Lrrc57 (leucine rich repeat containing 57)
- Meox1 (mesenchyme homeobox 1)
- Nmrk1 (nicotinamide riboside kinase 1)
- Nrn1 (neuritin 1)
- Pianp (PILR alpha associated neural protein)
- Plekhf2 (pleckstrin homology and FYVE domain containing 2)
- Ptpn12 (protein tyrosine phosphatase, non-receptor type 12)
- Pum2 (pumilio RNA-binding family member 2)
- Rnf166 (ring finger protein 166)
- Runx2 (RUNX family transcription factor 2)
- Sertad1 (SERTA domain containing 1)
- Slc31a1 (solute carrier family 31 member 1)
- Slc39a1 (solute carrier family 39 member 1)
- Snx11 (sorting nexin 11)
- Stra6l (STRA6-like)
- Strn3 (striatin 3)
- Thumpd1 (THUMP domain 1 NAT10 acetyltransferase adaptor)
- Tmed9 (transmembrane p24 trafficking protein 9)
- Tmem168 (transmembrane protein 168)
- Trim29 (tripartite motif-containing 29)
- Tshz3 (teashirt zinc finger homeobox 3)
- Vegfc (vascular endothelial growth factor C)
- Zfp367 (zinc finger protein 367)
- Zfp84 (zinc finger protein 84)
- Zmynd11 (zinc finger, MYND-type containing 11)

Predicted targets, score 90 to 100 (7):
Clec1a, Ddi2, Gmeb2, Nexmif, Rnaseh2b, Surf4, Tusc2

Transcript models since retired from RefSeq, score 80 or more (1):
NM_001134361
